Organism: Aspergillus nidulans FGSC A4
Source: Gene Ontology annotations
Aspect: cellular component
Evidence codes: IBA biological aspect of ancestor; IEA electronic annotation

Genes annotated directly (3):
- ANIA_02845 (CTAG/PCC1 family protein): part of, IBA
- bud32 (serine/threonine protein kinase BUD32): part of, IBA
- kae1 (tRNA N6-adenosine threonylcarbamoyltransferase): part of, IBA; IEA

GO term: EKC/KEOPS complex
A protein complex involved in t6A tRNA modification. For example, in Saccharomyces cerevisiae the complex contains Bud32p, Kae1p, Gon7p, Cgi121p, and Pcc1p.
Identifier: GO:0000408
Synonyms: endopeptidase-like kinase chromatin-associated protein complex; KEOPS/EKC complex; kinase, putative endopeptidase and other proteins of small size protein complex
Parent terms: is a transferase complex
